# Generalized Epidermolysis Bullosa Simplex 2B

Organism: Rattus norvegicus
Source: Rat Genome Database disease ontology annotations
Evidence codes: ISO sequence orthology

Genes annotated directly (1):
- Krt5 (keratin 5): ISO from OMIM; ISO from ClinVar PMID:10354017

Identifier: DOID:9004270
Synonyms: EBS2B; epidermolysis bullosa simplex 2B, Koebner type; generalized intermediate epidermolysis bullosa simplex-2B
Parent terms: is a epidermolysis bullosa simplex
